Organism: Mus musculus
Source: MSigDB 2026.2.Mm, Mammalian Phenotype Ontology

Members (48):
Adcyap1, Agtr2, Apoe, Armc5, Atp1a1, Cebpb, Ciart, Cnr1, Cyp11b2, Dbh, Dhcr7, Dlg4, Drd2, Ghr, Grid2, Gtf2ird1, Hint2, Hsd11b1, Htr2c, Lep, Lepr, Mchr1, Men1, Nlgn2, Npy1r,
Npy5r, Nr3c1, Pcmt1, Pdyn, Pitpna, Pla2g10, Plat, Pomc, Prlhr, Prop1, Rai1, Samd1, Scg5, Sst, Tgfb1, Tmem35a, Traf3, Ucn, Ucn2, Vgf, Wfs1, Whrn, Zeb1

Set: MP_INCREASED_CIRCULATING_CORTICOSTERONE_LEVEL
greater than the normal blood amount of an adrenocortical steroid that induces glycogen deposition and regulates sodium conservation and potassium secretion
Exact source: MP:0001745
